Phenotype: Recurrent paroxysmal headache
Species: Homo sapiens
Database: Human Phenotype Ontology gene annotations
Description: Repeated episodes of headache with rapid onset, reaching a peak within minutes and of short duration (less than one hour) with pain that is throbbing, pulsating, or bursting in quality.
Identifier: HP:0002331
Parent terms: is a Headache

Genes with this phenotype in their diseases (32):
- MT-CO3 (mitochondrially encoded cytochrome c oxidase III): MELAS (ORPHA:550, frequent)
- MDH2 (malate dehydrogenase 2): Hereditary pheochromocytoma-paraganglioma (ORPHA:29072, frequent)
- SLC25A11 (solute carrier family 25 member 11): Hereditary pheochromocytoma-paraganglioma (ORPHA:29072, frequent)
- EPAS1 (endothelial PAS domain protein 1): Sporadic pheochromocytoma/secreting paraganglioma (ORPHA:276621, frequent)
- MT-TS2 (mitochondrially encoded tRNA serine 2 (AGU/C)): MELAS (ORPHA:550, frequent)
- FH (fumarate hydratase): Hereditary pheochromocytoma-paraganglioma (ORPHA:29072, frequent)
- SDHC (succinate dehydrogenase complex subunit C): Hereditary pheochromocytoma-paraganglioma (ORPHA:29072, frequent); pheochromocytoma/paraganglioma syndrome 3 (OMIM:605373)
- MT-TS1 (mitochondrially encoded tRNA serine 1 (UCN)): MELAS (ORPHA:550, frequent)
- MT-CO1 (mitochondrially encoded cytochrome c oxidase I): MELAS (ORPHA:550, frequent)
- DNMT3A (DNA methyltransferase 3 alpha): Sporadic pheochromocytoma/secreting paraganglioma (ORPHA:276621, frequent)
- SDHA (succinate dehydrogenase complex flavoprotein subunit A): Hereditary pheochromocytoma-paraganglioma (ORPHA:29072, frequent)
- VHL (von Hippel-Lindau tumor suppressor): Hereditary pheochromocytoma-paraganglioma (ORPHA:29072, frequent); Sporadic pheochromocytoma/secreting paraganglioma (ORPHA:276621, frequent)
- MT-TL1 (mitochondrially encoded tRNA leucine 1 (UUA/G)): MELAS (ORPHA:550, frequent)
- DKK1 (dickkopf Wnt signaling pathway inhibitor 1): Arnold-Chiari malformation type I (ORPHA:268882, very frequent)
- RET (ret proto-oncogene): Hereditary pheochromocytoma-paraganglioma (ORPHA:29072, frequent); Sporadic pheochromocytoma/secreting paraganglioma (ORPHA:276621, frequent)
- KIF1B (kinesin family member 1B): Hereditary pheochromocytoma-paraganglioma (ORPHA:29072, frequent)
- TMEM127 (transmembrane protein 127): Hereditary pheochromocytoma-paraganglioma (ORPHA:29072, frequent)
- MT-ND1 (mitochondrially encoded NADH dehydrogenase 1): MELAS (ORPHA:550, frequent)
- MT-ND5 (mitochondrially encoded NADH dehydrogenase 5): MELAS (ORPHA:550, frequent)
- DLST (dihydrolipoamide S-succinyltransferase): Hereditary pheochromocytoma-paraganglioma (ORPHA:29072, frequent)
- MT-ND6 (mitochondrially encoded NADH dehydrogenase 6): MELAS (ORPHA:550, frequent)
- MT-CO2 (mitochondrially encoded cytochrome c oxidase II): MELAS (ORPHA:550, frequent)
- NF1 (neurofibromin 1): Hereditary pheochromocytoma-paraganglioma (ORPHA:29072, frequent)
- MT-TF (mitochondrially encoded tRNA phenylalanine): MELAS (ORPHA:550, frequent)
- SDHAF2 (succinate dehydrogenase complex assembly factor 2): Hereditary pheochromocytoma-paraganglioma (ORPHA:29072, frequent)
- MAX (MYC associated transcriptional regulator X): Hereditary pheochromocytoma-paraganglioma (ORPHA:29072, frequent)
- MT-TH (mitochondrially encoded tRNA histidine): MELAS (ORPHA:550, frequent)
- SDHD (succinate dehydrogenase complex subunit D): Hereditary pheochromocytoma-paraganglioma (ORPHA:29072, frequent); pheochromocytoma/paraganglioma syndrome 1 (OMIM:168000); Sporadic pheochromocytoma/secreting paraganglioma (ORPHA:276621, frequent)
- MT-TQ (mitochondrially encoded tRNA glutamine): MELAS (ORPHA:550, frequent)
- SDHB (succinate dehydrogenase complex iron sulfur subunit B): Hereditary pheochromocytoma-paraganglioma (ORPHA:29072, frequent); Sporadic pheochromocytoma/secreting paraganglioma (ORPHA:276621, frequent); pheochromocytoma/paraganglioma syndrome 4 (OMIM:115310)
- MT-ND4 (mitochondrially encoded NADH dehydrogenase 4): MELAS (ORPHA:550, frequent)
- MT-TW (mitochondrially encoded tRNA tryptophan): MELAS (ORPHA:550, frequent)
